Organism: Homo sapiens
Source: Gene Ontology annotations
Aspect: cellular component
Evidence codes: IBA biological aspect of ancestor; IPI physical interaction

Genes annotated directly (7):
- LAS1L (LAS1 like ribosome biogenesis factor): part of, IPI PMID:35355014
- MDN1 (midasin AAA ATPase 1): part of, IPI PMID:35355014
- NOL9 (nucleolar protein 9): part of, IPI PMID:35355014
- PELP1 (proline, glutamate and leucine rich protein 1): part of, IPI PMID:35355014
- SENP3 (SUMO specific peptidase 3): part of, IPI PMID:35355014
- TEX10 (testis expressed 10): part of, IPI PMID:35355014
- WDR18 (WD repeat domain 18): part of, IPI PMID:35355014; IBA

GO term: rixosome complex
A conserved RNA endonuclease complex required for spreading and epigenetic inheritance of heterochromatin. The rixosome contains six unique subunits: three structural subunits (Crb3, Rix1, and Ipi1) which form the core of the complex, and three catalytic subunits (the endonuclease Las1, the polynucleotide kinase Grc3, and the AAA-type ATPase Mdn1), which are involved in the processing of ribosomal RNA precursors. All subunits are essential for viability and are conserved from yeast to mammals, including humans.
Identifier: GO:0120330
Parent terms: is a endoribonuclease complex
